ZNF334 human tf ARCHS4 coexpression
Homo sapiens, Enrichr library ARCHS4 TFs Coexp

Set type: genes whose expression correlates most with the named gene across public RNA-seq samples
Resource: http://amp.pharm.mssm.edu/archs4

Genes (299):
DHX36, RP11-80H18.3, CSTPP1, RP11-17M15.2, LRRTM4, SLC16A14, JAKMIP2, ZNF426, SBNO1, GPBP1, HACD3, TMEM209, SKIDA1, UBE2W, TP53BP1, FAM110B, ZNF542P, ZNF772, ZNF649, GABRA2, CCDC138, CCDC160, SRP14, C11orf58, LCLAT1,
RP4-635E18.9, ZNF462, SLC35F1, ZNF883, IL17RD, UFSP2, FGD4, HELLS, SCG3, CNOT7, SRSF12, TIGD4, ZNF708, NLGN4Y, CBR4, MIR1915HG, PSMB5, PCDHB2, C18orf54, AK6, PARP2, MAPK1IP1L, ZC4H2, AEBP2, BEX4,
EXTL2, ACTR6, ZNF160, IQCK, RAMAC, UBE2V2, FAM229B, TMEM33, POU5F1B, RAB18, RARS2, TMSB15A, ARMH4, DDX25, CDKL3, SETMAR, GPC6, PPP1R9A, WNK3, PSPHP1, MYEF2, FOXG1, ZNF714, TUBA1A, DDX52,
LINC02210, COQ5, SNTG1, TET1, ZNF626, KIF21A, GSTA4, FEZ1, CHRNA7, INO80D, GEMIN2, LRRN1, RSPH14, ZNF627, SEMA6A, KCNMB2, EIF1B, SRP9, IRGQ, PCYT1B, BRD3, SALL2, RIC3, SLC39A10, FAM222B,
ZNF22, MDK, ZNF813, IDI1, UGGT2, CNN3, PCDHA10, TBL1XR1, STXBP4, UBE2E3, ADH5, CPSF3, EIF4E, BTF3L4, PTBP2, HDAC2, PFDN4, STMN1, VN1R1, FNBP1L, EFNA5, CHD7, SRGAP3, MRPL42, ABI2,
MYH10, CTD-2554C21.2, IFT74, SSBP2, NAP1L3, NR6A1, BCAT1, CHM, ZNF770, GAN, PIGF, PAFAH1B2, HAUS1, PAAF1, ANKRD45, ZNF814, ZIC2, HNRNPDL, RP11-805L22.2, ZNF583, DZIP3, NREP, BPHL, SALL4, PSPH,
CTC-359D24.3, PHIP, ZNF611, RCN2, FAM171B, IGDCC4, BRD8, ZNF573, WSB1, RDX, MAP2, SMU1, LIN7C, TTC3, GET1, BAZ2B, TMEM132B, BEX1, FKBP3, TIA1, MAGED1, MORF4L2, RP11-255H23.2, CCDC127, ZNF559-ZNF177,
RP11-529H22.1, ALDH6A1, N4BP2, SMC3, ZNF292, MAGED4, PON2, SUMO2, IFT70A, ZNF677, MAGED2, THYN1, KBTBD6, DNMT3A, ETNK1, FEZF1, ACVR2A, RPS4Y1, SUGT1, PTS, PCDHB16, ZNF90P1, CXADR, ZFP82, RSPRY1,
EXOC5, RANBP17, ZNF681, RPGRIP1L, ZNF286A, SNRPN, SKP1, MAGI1, ZNF43, PTGR2, ATAT1, SRGAP2C, PRICKLE2, FUBP1, FBXO3, WDR73, DPY30, RPAIN, XKR6, CFAP36, RFX3, CBX5, TRIM59, SOX4, KIF3A,
CDH2, BAG4, IFT52, CALM2, AASS, MORN3, ZNF730, MLLT11, GCSH, GSPT2, PLEKHA5, CBY1, CD200, DAAM1, ZNF566, GSTO2, NDUFA5, TOX3, RO60, SOX11, TSPAN6, NLGN3, ZNF391, AASDHPPT, LCORL,
CA14, DPYSL2, AC129778.2, ZNF253, ZNF826P, HMGN3, BEX3, ZNF532, ZNF347, RPL15, MARCHF6, KLHL7, MBD5, ZDHHC15, ZNF738, SPATA6, ZNF195, SERF1B, IDH1, FZD3, PRDX2, CADM1, SINHCAF, RAB33B, GHSR,
RNFT2, ABRAXAS1, CCDC90B, RIMKLB, TRIM45, SUMO1, MRPS31P5, PFN2, MAGED4B, CECR2, CSNK1A1, TMEM170A, TMSB15B, GPATCH1, STK33, KDM5B, RP11-454P7.3, NUDT10, PAK3, SGCB, SPAG16, ALDH7A1, DCUN1D1, EIF4EP2
